# EIF2AK2 (eukaryotic translation initiation factor 2 alpha kinase 2)

Organism: Homo sapiens
Source: KEA3, STRING library
Content: functional partners from STRING

Associated proteins (961):
DNAJC3, AKT1, RNF213, CLEC4M, ALB, H2AC4, RIGI, IL36G, EIF3B, FANCL, SERBP1, RCC2, ATL1, GSTM5, IFI35, EIF5B, HERC1, MTOR, TBP, SNRPA, ADRM1, TRAF2, NFKBIZ, DNAJB9, CASP7,
MAK, SLC9C2, NXF1, NCOA6, TLR7, IRF1, ATF3, GAB2, WDR76, ZZEF1, TLR6, PTEN, C1QA, EIPR1, IFNA6, TNFRSF1A, MBNL3, ATF6B, TGFBRAP1, LAP3, DDX60, RABGGTA, SNCA, EIF3E, YME1L1,
CDKN2A, NFKBIA, POTEF, EIF1B, LYPLA1, EIF3G, IP6K2, PRSS35, HSP90B1, BDNF, PNPT1, ILF3, CGAS, RPS11, DUS2, IL6, KRTCAP2, MFN2, RPL36, DUSP12, MAPRE3, CREB3L4, SLFN13, TRIM35, GBP5,
RSAD2, TRIM25, RRS1, RPL27, CH25H, MYBL1, ATG7, PRKRA, TAF4, TLR3, SOCS3, EIF6, SOWAHC, ACTG1, RPL13A, RAD23B, IGF1, PPP1R1B, PPP1R9A, NFXL1, CSF2, YTHDF2, PSMC1, EIF2S3, THAP5,
LYAR, PARP9, PDZRN3, GRIN2A, RCC1, IKBKB, ITPKB, GGT1, TNFAIP3, DIPK2B, NFKB1, TICAM2, PPIB, USP25, IFNA5, RPL7A, USP7, GNA11, EGFR, CDK3, TENT5A, CALR, EN1, SEMA6B, MSH2,
MAP1B, CCT7, RAC1, COPS4, ZNF141, NAP1L3, JPH3, LNX1, BATF2, EPSTI1, ELAVL1, SUPT6H, DEK, PPP1R42, MBTPS1, HARS1, HCRT, CRY1, SYVN1, TLR10, ATN1, GTF2F2, MT-CYB, C1QB, HAP1,
IDO1, DET1, EP300, DRD2, FMN2, ATG5, CCDC107, CREB1, G3BP1, ARF6, AIM2, PPP1R15A, STAT1, TAB2, RTP4, CDKN1A, SAMD9, SAAL1, RPS29, NAP1L5, PCBP2, TRIM5, IFIT3, H2AC20, TRIM16L,
IFNA10, HERC5, KHDRBS1, SIN3A, SNRPA1, STAU1, CNOT7, PDZRN4, IFNA8, TCERG1, IRAK2, CCL4, ABCF3, PA2G4, ATF6, RCC1L, NLRP1, CCAR1, PTGES3, RPS8, CNR1, ATXN2, CASP1, RPLP2, EEF2,
RPS14, CCNE2, EPC1, B2M, DIS3L, GBP1, HELZ2, PABPN1, TNNT2, CLCN1, IFI44, RANBP1, NLRC4, XAF1, PURA, PSMB9, LGALS3BP, RPL23A, RPS15A, ZDHHC17, GAPDH, DDX6, HYOU1, FARSB, RPIA,
GSPT1, RSAD1, IRS1, TOLLIP, NFKBIL1, IRGM, IL17A, RPL38, SSB, SPNS1, JUN, HSP90AA1, RPL21, BATF, JAK1, CEL, TRAF1, PSMC2, ATG3, IFNA4, RPL8, MCM6, GBP7, FOSB, RPS26,
SGTB, STAT3, IL18, MAP4K4, CLEC16A, APOBEC3G, PARP12, ALX3, DIS3L2, NRL, ALS2, GNS, EVI5, MRPL40, MFSD6, ADARB1, WDR82, PSMB5, RPS27, IFIT1B, CDK1, TNFAIP2, PABPC1, IL15, GPATCH11,
ZNF488, RPL15, CD86, DTX3, MAP1LC3B, IFNAR1, EIF2AK1, EIF3K, IFIT1, GSTM2, PRKRIP1, FADD, IFI27, IRS2, RELA, HMGB1, ASGR1, PIK3C3, CARD17P, ITGA8, RPL23, PARP14, MORF4L2, UACA, DNAJB2,
ILF2, P4HB, NOB1, CCL2, IFNA17, PLSCR1, TCEAL5, HERPUD1, ATG14, NFKBIB, IFT43, RARB, DHX36, MYC, ATXN1, TRIM21, IFRD1, EIF2B5, UBE2N, SMN1, BECN1, GCG, SAMD9L, PSMD1, MAVS,
BATF3, STAT4, OTUD5, TAPBP, USP9X, BTN2A1, DDIT3, CXCL8, RPL4, POLR1B, CASP9, IL10RA, RCCD1, CCL5, XPO1, UBE2E1, DHX9, SGTA, IL10RB, TNFSF10, CSNK2A1, GSTZ1, ERN1, RPL13, TAF5L,
CD14, SMN2, TBK1, RPL34, UBE3C, NAP1L2, RPL10A, EIF4B, DDB1, ITGAM, GALK2, PDCD2L, KIDINS220, NF1, TP53, CASP4, PYCARD, DDX19A, IFNA2, RANGAP1, STK25, MLKL, IFNG, ADA, EDEM1,
ELF2, EBNA1BP2, NFRKB, SYNCRIP, IFNA13, EIF1, CDC73, TARBP2, GBP4, CHUK, USP41P, DDX60L, RPS7, NLRP14, CANX, EIF3A, ZNF121, ISG20, APAF1, TRIP12, MAGI3, EIF3I, RIPK1, IL1A, STXBP2,
HSPA8, ZC3H15, PPP1CC, CTU1, RCBTB2, GSTM3, HNRNPC, CCNG1, PSME2, MTG2, BNIP2, STAU2, TMA7, GRIN2B, HSPB2, KAT2B, CNBP, MX2, RPS3A, HERC6, CASP5, HECTD4, NAP1L1, ASGR2, USP28,
USP18, USP34, RPS28, SRP68, SLC2A1, LY96, LST1, NUCLEOLIN, NF2, ZNFX1, TIA1, GSDMD, MBNL1, DHX16, RNASEL, TRAF6, IFI44L, EIF4E, OSBPL6, SCAMP3, ABCE1, INS, PIGO, HRAS, RPL32,
RCBTB1, BST2, HAAO, DDX1, ZNF432, HSP90AB1, PABPC4, RPL6, CCNB2, ZNF20, SOCS1, TMEM51, UTP14A, EIF3C, ITPKC, EIF4EBP1, JARID2, GSTP1, NXT1, PSMC4, RPL19, TLR4, IFNGR1, ZNF7, DHX58,
ARV1, RAX, TYK2, EIF3F, TLR9, GTPBP10, GSTM4, IL1B, PBK, RPL27A, TAB1, PSMC5, SNAP29, FANCA, LY6E, OAS3, G0S2, PTPRC, SARM1, RPLP0, DEFB124, G3BP2, CMTR2, DTX3L, CHD4,
UVRAG, SP100, DAGLA, MFSD6L, MAP3K8, IRF5, IFNA1, IFNL1, ZNF254, ITPKA, ZNF420, TLR8, FANCC, SEC63, ADAR, IFNA16, IL6R, TGM1, SYNJ2BP, IFITM2, TRAF7, TNFRSF10C, IRF8, HDAC1, RPS25,
RACK1, STRBP, RPL28, SERPING1, IFNB1, RPL9, CNR2, CDC42, DNAI4, IFNAR2, TAF5, RPS19, CRY2, CD209, WDR77, PRPF40B, IFNE, ATXN7, SLFN11, SEC62, THOC3, LTA, BCL2L1, TRANK1, SMARCA5,
H1-2, SERGEF, EIF4A2, ATP6V1F, USP24, CPSF4, EIF2S1, COPB1, SCAMP1, DICER1, GBP2, PHF6, EIF5, RNF151, HNF4A, ENO2, SCAMP4, CASZ1, NAP1L4, PNPLA5, SCARB2, CLEC4E, RPS16, PSMB6, SLC1A3,
ISG15, CEBPA, MAPK3, HARS2, IL2, IFITM3, EIF3D, DCAF10, PPP1R15B, ATF2, IFITM1, RPS3, USP47, EDC4, GNA15, WDTC1, IFI6, IRF9, PPP2R5A, ACTN2, TRAT1, SPNS3, CMPK2, EDEM2, OAS1,
RPS12, CXCL9, RPS23, ATF5, GBP3, TRIB3, PACSIN2, MBNL2, UBAP2L, PPP1CB, APOB, PSMG1, ERO1B, DDB2, EPC2, IFNLR1, GIGYF2, PPM1G, GSTA2, WARS1, TRAFD1, MSX1, SPATS2L, BRCA1, NLRP3,
RPL5, SETD2, RPS24, CYP1A1, DENND6A, ABCF2, DAGLB, EDEM3, PWP1, SCAMP2, CYCS, GFAP, SP110, KIN, C2, KMT2C, IL15RA, CHEK1, NAP1L6P, METTL15, SAMHD1, KPNA6, EIF4A1, RPS5, CXCL10,
ZNF431, PLRG1, DIS3, HSPA1A, DRG2, DNAJB1, RPL12, UBA7, IRF7, NOSIP, RARS1, CDC5L, TICAM1, FUBP1, HPGDS, USP48, TLR2, PSMB8, ZNF665, FOS, GJA8, NFE2L2, IL13, IFNL2, MYBL2,
RPS18, NPM1, ITCH, CCNE1, PTPN2, GRIK2, RPL31, IMP3, SUCLG1, ZNF689, SIAH1, IFIT5, NCOR1, MAP3K7, MAPK8IP3, RPS15, IRAK1, TRIO, MYB, THAP12, DHX30, WDR48, PPM1K, PRKN, IL1RN,
ROBO3, CD80, IFNA7, STAT2, HERC2, TOP1, CCDC124, TRIM2, CISH, NCOR2, IGF2BP3, PPWD1, BTF3, PACSIN3, RPL10, SCAMP5, N4BP2, MAPK8, IFNW1, FYRD1, EHHADH, YBX1, ATF4, RPL35, PIGS,
PINK1, ACOD1, MACROD1, IRS4, CPB1, RHO, RPGR, POLE4, IQCF1, IGF2BP2, C3AR1, XBP1, NFKB2, FOSL1, FOSL2, RPS6, DEFB128, ITPR1, EXOC6, RPL30, BCL2L11, XRN2, PSMB10, HSPB3, RPSA,
HTT, GYG2, METAP2, MAP3K5, CLUH, ADARB2, ZC3HAV1, GALK1, UBE2L6, PSMB1, ASL, JDP2, RPL3, PPP1CA, UBB, RBM3, ABCB1, RBBP7, RPS20, DHX57, PRPF3, TIRAP, EXOC6B, RPL7, IFIT2,
APOE, GRWD1, CASP3, FARSA, RPL24, PHF11, AHSA1, CCNA2, RPS9, RPS13, EIF4G1, FGL1, ABCF1, TPT1, TNFSF13B, EEA1, LDB3, NEK9, DENND6B, EVI5L, GSTM1, EEF1D, CCR5, NMI, PIKFYVE,
HPRT1, TIAL1, CLDN9, TCP1, TRAF3, CXCL11, HSPA4, PIK3R4, EIF4G2, PRNP, USP40, IFI16, DRG1, GNLY, IFNA21, IL24, MCU, RPS21, ADIPOQ, RBFOX3, CSDE1, ARCN1, PRPF40A, RASD2, DNAJC7,
SART1, PI4KA, FANCG, CAPRIN1, LGALS3, HSPA5, IFITM5, EIF2S2, TNF, CREB5, IL12RB2, GART, PNO1, HSPH1, PRMT5, FRMPD3, TRAF5, MYD88, TSC2, PLB1, GIT1, ARIH1, PDGFRB, AZIN1, GCN1,
SLFN5, CTSD, ZBP1, TAC1, PACSIN1, CASP8, PML, MKNK1, ATF7, OAS2, TGM2, CLK2, RPS10, RPL29, IRF3, COPS2, EIF2D, RNF41, PARP4, DDX3X, RPL26, XRN1, RPL18A, USP10, CTPS1,
CFLAR, LMNA, EPRS1, DEFB125, NFX1, SPNS2, PELI1, PPARGC1A, CNOT4, DCLRE1C, RPL22, DERL3, AR, ZBTB41, MARK2, DEFB134, MFN1, CNOT1, EIF2A, NR2C2, IRF2, EIF2AK3, KMT2D, IL1R1, IL3,
ACTB, ATCAY, RPS4X, DNAJA1, TSNAX, PELI2, RPL14, NAA35, TRAF4, APP, IFIH1, MX1, IFNL3, EIF2AK4, NR2E3, HIPK4, PSMC6, NLRC5, HSPB1, DUSP1, DHX38, LEP, TRIM22, PDIA3, FUS,
SRP72, RPL11, TNFRSF10B, BACE1, DERL2, IFT57, TLR1, TLR5, RUBCN, TH, RPLP1, CD180, CELF1, CORO1A, TNNT3, PLCG1, RPL35A, RBM8A, A1BG-AS1, ADORA2A, OASL, CREBBP, PPP1R13L, NOP53, IL10,
THOC6, SRPK1, RPS2, MOV10, MCM5, TAP1, GRID2, ANKRD45, RPL17, DNAJC1, CREBZF
